FOXA3 (forkhead box A3) (part 1 of 3)
Homo sapiens, UniBind robust binding sites

Method: ChIP-seq peaks with a well-placed motif match, within 1000 bases of a transcription start site; from most of the collection's experiments

Genes with a site, most supported first (5464):
ENSG00000286448, MTCO3P12, MTATP8P1, MTATP6P1, ENSG00000268663, ENSG00000225880, LINC01128, ENSG00000230021, ENSG00000272438, AL390719.3, ANKRD65, ATAD3A, GNB1, FAAP20, AL139246.4, TTC34, AL008733.1, TPRG1L, AL513320.1, C1orf174, LINC01134, KCNAB2, NPHP4, ACOT7, AL031848.2,
ENSG00000228750, CAMTA1, ENSG00000270330, Y_RNA, ENSG00000238290, EIF2S3P1, RERE, ENSG00000232912, ENSG00000289914, SPSB1, PIK3CD, CLSTN1, AL357140.4, ENSG00000276470, RPL23AP89, TMEM51, TMEM51-AS1, FBLIM1, UQCRHL, SRARP, HSPB7, FAM131C, ENSG00000291077, LINC01783, RNU1-6P,
RCC2, ENSG00000290096, ENSG00000240490, TMCO4, RNF186, RNF186-AS1, PLA2G2A, UBXN10, PLA2G2C, CDA, SH2D5, AL663074.1, EIF4G3, ENSG00000236936, NBPF3, ENSG00000283234, CDC42, ZBTB40, HNRNPR, MDS2, LOC107984928, PITHD1, ELOA-AS1, LYPLA2, GALE,
CNR2, PNRC2, IL22RA1, GRHL3, STPG1, RCAN3, CLIC4, ENSG00000261349, TMEM50A, ENSG00000259984, MAN1C1, PAQR7, CATSPER4, HMGN2, PIGV, ZDHHC18, ENSG00000289554, GPATCH3, NR0B2, NUDC, OSTCP2, TENT5B, WDTC1, ENSG00000224311, WASF2,
AL445490.1, IFI6, SMPDL3B, AL353622.2, RCC1, RPL27P4, AL357500.1, LINC01778, COL16A1, AL354919.1, AL136115.2, AL136115.1, TMEM39B, KPNA6, HDAC1, BSDC1, AL031602.2, TRIM62, ZNF362, A3GALT2, AC099565.1, ZMYM6, ZMYM1, ENSG00000271741, MIR6732,
DNALI1, ENSG00000237749, SF3A3, ENSG00000284623, ENSG00000217897, LOC130932201, NFYC, ENSG00000272145, CTPS1, ENSG00000204060, FOXJ3, P3H1, C1orf50, ENSG00000283580, AC099795.1, RNU6-880P, C1orf210, AL139289.3, LOC124904721, ARTN, LOC107984948, OOSP1P1, DMAP1, RNU6-369P, RPS15AP11,
DYNLT4, ENSG00000290041, RNU5E-6P, PTCH2, TESK2, ENSG00000288208, NASP, ENSG00000289407, POMGNT1, ENSG00000291138, MOB3C, CYP4A11, STIL, CMPK1, SLC5A9, LINC02808, CDKN2C, ENSG00000290102, EPS15-AS1, NRDC, RNA5SP48, KTI12, AL445685.1, ENSG00000285839, RPL9P12,
TUT4, ENSG00000265815, CPT2, MRPL37, CYB5R5, ENSG00000233203, USP24, ENSG00000199831, ENSG00000260971, LINC01767, RPL23AP85, FYB2, C8A, ENSG00000236341, C8B, OMA1, AL035411.3, MYSM1, LOC101926907, AL136985.1, ENSG00000237352, CYP2J2, LINC01748, NFIA, NFIA-AS1,
PATJ, ENSG00000271200, USP1, ENSG00000270549, RPSAP65, FOXD3, FOXD3-AS1, JAK1, ENSG00000288804, ENSG00000231622, IL23R, SRSF11, AL353771.1, Metazoa_SRP, AL513166.1, ENSG00000230863, ACADM, SNORD45C, SNORD45A, PIGK, ENSG00000289212, NEXN, NEXN-AS1, ENSG00000213561, AC092807.3,
CLCA4-AS1, ENSG00000267561, LMO4, KYAT3, RBMXL1, GBP3, GBP1, GBP2, ENSG00000287372, BTBD8, ENSG00000225297, BCAR3, ENSG00000224093, ABCA4, ARHGAP29-AS1, F3, ENSG00000288736, LINC02607, CDC14A, AL589990.1, EXTL2, SLC30A7, LOC101928334, NTNG1, VAV3,
SLC25A24, AL359258.2, CLCC1, TAF13, TMEM167B, TMEM167B-DT, SORT1, PSMA5, AL355310.3, AL450468.2, AHCYL1, STRIP1, LOC105378895, CEPT1, DRAM2, CHI3L2, CIMAP3, AL390195.1, INKA2, INKA2-AS1, KCND3, MIR4256, MOV10, SLC16A1, ENSG00000226419,
PHTF1, HIPK1, HIPK1-AS1, ENSG00000225650, BCAS2, DENND2C, NRAS, CSDE1, SLC22A15, ATP1A1-AS1, AL136376.1, WDR3, GDAP2, AL359915.1, LINC01780, ENSG00000187481, PHGDH, HMGCS2, NOTCH2P1, EMBP1, AL592494.2, RNVU1-2A, PDZK1, NUDT17, ENSG00000244619,
AC243547.2, TXNIP, RNVU1-8, LOC128071544, RNVU1-2, MIR6077, ENSG00000206828, LINC00869, H2BC18, H2BC19P, H2AC18, ENSG00000290791, BOLA1, H2AC20, H2AC21, H2BC21, MTMR11, PLEKHO1, ANP32E, CA14, MRPS21, RN7SL600P, ENSG00000253047, ENSA, RNU6-1309P,
PRUNE1, MINDY1, C1orf56, VPS72, SNX27, RORC, ENSG00000238279, NPR1, CRTC2, SLC39A1, CREB3L4, RPL34P5, HAX1, ADAR, PBXIP1, EFNA1, THBS3, MTX1, LOC124904686, RIT1, RXFP4, LOC105371729, UBQLN4, LOC124900449, PMF1,
PMF1-BGLAP, PAQR6, GLMP, TSACC, CCT3, RHBG, MIR9-1HG, ENSG00000288835, NAXE, HAPLN2, HDGF, AL138900.1, ENSG00000286073, AL138899.1, TAGLN2, KCNJ9, PEX19, ITLN2, PPOX, ENSG00000290115, NDUFS2, APOA2, CFAP126, ENSG00000288670, COMMD6P1,
FCGR2A, ENSG00000273112, ATF6, ATF6-DT, ENSG00000259788, AL596325.2, PBX1-AS1, LRRC52-AS1, ENSG00000215838, ADCY10, RPL34P1, SFT2D2, ENSG00000227722, LOC101928565, AL031726.2, ENSG00000285622, CCDC181, SLC19A2, Z99572.1, DNM3, RNU6-693P, RC3H1, RC3H1-DT, RABGAP1L, RABGAP1L-AS1,
MRPS14, ENSG00000120341, CRYZL2P-SEC16B, SNORA63, ANGPTL1, ABL2, SOAT1, ENSG00000289589, ENSG00000228918, EDEM3, NIBAN1, IVNS1ABP, GS1-204I12.4, HMCN1, ENSG00000232212, GLRX2, ENSG00000227240, CFHR4, ASPM, DENND1B, NEK7, LINC00862, ASCL5, TMEM9, ENSG00000286600,
CSRP1, UBE2T, ENSG00000228288, AC098934.4, LINC01353, ENSG00000288925, BTG2, BTG2-DT, ENSG00000223505, LOC105371689, LINC00303, GOLT1A, DSTYK, TMCC2, SLC45A3, RASSF5, FCMR, C1orf116, C4BPB, C4BPA, CD46, PLXNA2, UTP25, SYT14, ENSG00000203706,
RNU5A-8P, RCOR3, SLC30A1, ENSG00000288738, AC096637.1, LINC02608, ATF3, ENSG00000237980, NSL1, TATDN3, PROX1, PROX1-AS1, KCTD3, LOC124904668, BPNT1, IARS2, DUSP10, ENSG00000228437, BROX, AIDA, DISP1, RN7SKP49, FBXO28, NVL, WDR26,
LOC102723834, RNU6-1304P, EPHX1, LEFTY1, AL117348.1, H3-3A, ENSG00000272562, ENSG00000270598, MIXL1, ENSG00000275406, COQ8A, CDC42BPA, ENSG00000237193, SNAP47, ENSG00000224566, IBA57, CCSAP, AGT, CAPN9, DISC1, SLC35F3, LOC124904553, AL355472.2, AL355472.3, COA6,
COA6-AS1, AL161640.2, ENSG00000289377, LINC01348, RBM34, ENSG00000289114, RPL23AP23, ARID4B, GGPS1, TBCE, GNG4, LGALS8, MTR, FMN2, ENSG00000238085, KMO, EXO1, ENSG00000288723, RPL23AP20, AKT3, ZBTB18, ENSG00000289055, KIF26B, RNU6-1283P, TFB2M,
CNST, SCCPDH, ZNF670-ZNF695, ZNF670, RNA5SP82, ZMYND11, DIP2C-AS1, WDR37, IDI1, ENSG00000229672, MANCR, AKR1C1, AKR1C3, LOC124900291, AKR1C4, ENSG00000291045, ENSG00000288922, LOC105376380, LOC105376381, ENSG00000242147, ASB13, TASOR2, ENSG00000240180, LINC02649, AL390294.1,
DHTKD1, ENSG00000235763, PHYH, ENSG00000226209, AL355870.1, BEND7, ENSG00000227175, FAM107B, RSU1, LOC105376435, COMMD3, COMMD3-BMI1, PIP4K2A, OTUD1, AL512603.2, KIAA1217, ENKUR, HSPA8P3, ABI1, MASTL, YME1L1, ACBD5, AL160291.1, ENSG00000215409, AL355501.1,
ENSG00000282996, LINC02652, BAMBI, SVIL-AS1, LOC105376473, RNU6-908P, SVIL, ENSG00000288874, AL590068.1, ZNF438, AL359546.1, ZEB1-AS1, SPTLC1P1, ENSG00000286694, ENSG00000289412, HMGB1P7, ITGB1, ITGB1-DT, PARD3, ENSG00000226386, FZD8, HSD17B7P2, ZNF37BP, ZNF33B, LOC105378268,
BMS1, RASGEF1A, HNRNPF, ZNF487, ZNF22-AS1, ZNF22, MARCHF8, MSMB, RPL23AP61, GLUD1P2, BMS1P1, ENSG00000264404, ERCC6, ASAH2, ASAH2B, AL589794.2, DKK1, PRKG1-AS1, LOC105378305, MBL2, ENSG00000227121, UBE2D1, BICC1, FAM13C, ENSG00000289834,
ARID5B, ENSG00000224301, JMJD1C, LINC02671, RPL21P92, RNU6-1250P, DNAJC12, RN7SKP202, ENSG00000221184, KIFBP, HK1, ENSG00000235645, SAR1A, PPA1, LRRC20, EIF4EBP2, NODAL, UNC5B, SLC29A3, LOC105378353, PSAP, DNAJB12, PLA2G12B, NUDT13, ANXA7,
USP54, AC073389.1, BMS1P4-AGAP5, GLUD1P3, BMS1P4, ENSG00000290737, ZSWIM8, AC063962.1, KAT6B, ZNF503-AS1, ENSG00000272692, AC010997.5, AL731568.1, RN7SL284P, ENSG00000233871, AL583852.1, AL356753.1, ZMIZ1, PPIF, ZCCHC24, DYDC2, PRXL2A, GHITM, LINC00858, BMPR1A,
AC067750.1, PTEN, ACTA2-AS1, CH25H, IFIT2, IFIT3, IFIT1, LIPA, IFIT5, PANK1, PANK1-AS1, ANKRD1, PCGF5, CPEB3, KIF11, HHEX, EXOC6, AL358613.2, ENSG00000232805, MYOF, RNA5SP323, AL139124.1, TLL2, LOC112268065, FRAT1,
FRAT2, ENSG00000225850, RRP12, AL355490.2, ZDHHC16, EXOSC1, HOGA1, ENSG00000249967, PI4K2A, LOXL4, GOT1-DT, DNMBP-AS1, CPN1, CHUK, ENSG00000227492, CWF19L1, OLMALINC, ENSG00000289301, LZTS2, SFXN3, PDZD7, TLX1, TLX1NB, GBF1, C10orf95-AS1,
ACTR1A, ENSG00000166272, ENSG00000213061, PTGES3P4, NEURL1-AS1, AL121929.3, CFAP43, GSTO1, MXI1, PDCD4, ENSG00000203497, AL158212.5, TCF7L2, ENSG00000233547, CCDC186, MIR2110, PNLIPRP1, LINC02944, FAM204A, LINC00867, ENSG00000213574, NANOS1, LINC03036, DENND10, PRDX3,
SEC23IP, FGFR2, TACC2, PLEKHA1, PSTK, ENSG00000232334, CHST15, FAM53B, AL731577.2, ENSG00000289280, C10orf90, DOCK1, PTPRE, AL162274.1, ENSG00000279982, JAKMIP3, TUBGCP2, ZNF511, CYP2E1, ENSG00000289568, ENSG00000255533, IFITM2, ENSG00000288681, IFITM3, SIGIRR,
EPS8L2, AP006621.1, TSPAN4, RNU6-1025P, MUC5B, TOLLIP, IFITM10, CTSD, AC068580.1, ENSG00000250644, ZNF195, ART5, PGAP2, ENSG00000230593, TRIM34, TRIM5, FHIP1B, CNGA4, HPX, TAF10, AC091564.6, ZNF214, NLRP14, AC107884.2, LMO1,
DENND2B, WEE1, SWAP70, LINC02709, AC011092.3, SBF2, AMPD3, CTR9, GALNT18, ENSG00000255400, AC013549.3, AC013762.1, BMAL1, ENSG00000290083, CYP2R1, CALCP, SOX6, C11orf58, PIK3C2A, SLC25A51P4, SAA4, HPS5, GTF2H1, TSG101, ENSG00000289499,
UEVLD, TMEM86A, ZDHHC13, NAV2, ENSG00000270607, NAV2-AS3, ENSG00000171714, GAS2, RNA5SP338, ANO3, BBOX1, DCDC1, PAX6, ENSG00000281880, PRRG4, TCP11L1, HIPK3, ABTB2, EHF, SLC1A2, TRIM44, PHF21A, AC116021.1, ENSG00000255007, AMBRA1,
ZNF408, ARHGAP1, F2, AC021573.1, MIR6745, PACSIN3, NR1H3, ACP2, MADD-AS1, CELF1, RN7SL652P, MIR3161, CNOT12, SSRP1, RTN4RL2, SLC43A1, CTNND1, ENSG00000254853, LPXN, ZFP91, ENSG00000255073, ENSG00000255265, AP001652.1, LINC02739, ENSG00000255139,
AP000640.1, MRPL16, VPS37C, TKFC, DDB1, TMEM138, CYB561A3, SAXO4, RPS2P37, LINC02733, AP003306.1, AP003064.1, AP003064.2, MTA2, INTS5, HNRNPUL2, HNRNPUL2-BSCL2, POLR2G, TMEM179B, AP001160.3, NXF1, STX5, STX5-DT, WDR74, RNU2-2,
SLC22A10, SLC22A9, PLAAT5, ENSG00000256280, MARK2, RCOR2, OTUB1, MACROD1, LINC02724, PYGM, MAP4K2, ATG2A, ENSG00000255200, CDC42EP2, MALAT1, ENSG00000278217, TALAM1, RN7SL309P, TSGA10IP, PACS1, AP006287.2, KLC2, LOC124902694, MRPL11, ENSG00000256349,
RNU4-39P, ANKRD13D, CARNS1, LINC02754, CHKA, ENSG00000255236, C11orf24, LOC105369363, LINC02747, FADD, CTTN, ENSG00000246889, DHCR7, KRTAP5-7, ENSG00000248903, KRTAP5-14P, LOC124902815, CLPB, STARD10, ARAP1, FCHSD2, ENSG00000289625, AP002761.4, P2RY6, ARHGEF17-AS1,
PLEKHB1, ENSG00000256098, P4HA3, SLCO2B1, RPS3, SNORD15A, AP002815.1, MOGAT2, UVRAG, TSKU, AP003119.3, PAK1, RSF1, ENSG00000255115, NARS2, PRCP, DDIAS, ANKRD42, ANKRD42-DT, DLG2, AP003128.1, ENSG00000279836, NAALAD2, SMCO4, SNORA18,
SNORD5, MIR1304, ENSG00000250519, IZUMO1R, MRE11, ANKRD49, ENSG00000245552, CEP57, MIR1260B, ARHGAP42, ARHGAP42-AS1, YAP1, RPS6P17, TMEM123, MMP20, ENSG00000281655, WTAPP1, PDGFD, CASP4, AASDHPPT, KBTBD3, DDX10, AP001781.1, CRYAB, DIXDC1,
TIMM8B, SDHD, ENSG00000255292, PTS, RNU6-1107P, LOC101928940, ENSG00000256972, AP000465.1, AP000462.1, APOA5, LNC-RHL1, APOA4, SIDT2, RNF214, MPZL3, CD3D, ATP5MG, ENSG00000285827, IFT46, DPAGT1, RNF26, SORL1-AS1, MIR100HG, ROBO4, HYLS1,
VSIG10L2, RPUSD4, SIRAL1, RPL35AP26, RNU6-874P, TMEM45B, ENSG00000287426, ELOBP2, APLP2, SNX19, SLC6A12, CCDC77, LOC105369595, NINJ2, RAD52, ERC1, AC004803.1, ENSG00000271500, FOXM1, RHNO1, ENSG00000250770, PARP11, CD9, SCNN1A, TAPBPL,
CD27-AS1, CHD4, LPAR5, ING4, AC125494.1, MLF2, LRRC23, ENO2, C12orf57, RNU7-1, U47924.2, PTPN6, C1S, C1R, RBP5, PEX5, AC018653.1, ACSM4, SLC2A3, M6PR, A2M, ENSG00000256720, LOC374443, KLRF2, GABARAPL1,
LINC02366, TAS2R19, BCL2L14, CREBL2, GPR19, MIR614, GPRC5D-AS1, LOC105369668, RNU6-491P, ATF7IP, AC007655.1, EPS8, AC073651.1, STRAP, LMO3, PIK3C2G, AEBP2, SPX, AC008250.1, SOX5, BCAT1, ENSG00000255921, AC087239.1, ENSG00000289928, FAM133GP,
AC022509.3, AC022509.4, ITPR2, INTS13, FGFR1OP2, MED21, REP15, AC009509.2, PTHLH, CCDC91, AC022364.1, IPO8, AC012673.1, SINHCAF, LINC02387, ENSG00000256159, DENND5B, DENND5B-AS1, ENSG00000276058, ENSG00000256372, FGD4, YAF2, PPHLN1, ZCRB1, PRICKLE1,
TMEM117, PLEKHA8P1, ANO6, SCAF11, ENSG00000289046, LOC124900322, RAPGEF3, SLC48A1, AC004241.4, HDAC7, COL2A1, ASB8, ENSG00000279875, ENSG00000257763, CCNT1, FKBP11, LMBR1L, TMBIM6, NCKAP5L, BCDIN3D-AS1, RACGAP1, ASIC1, SMARCD1, COX14, AC074032.1,
FAM186A, TMT1A, ENSG00000289695, TFCP2, POU6F1, AC025259.1, KRT7-AS, ENSG00000284883, ENSG00000241146, KRT18, KRT8, EIF4B, AC068888.2, SOAT2, ENSG00000258074, ITGB7, SP1, CBX5, HNRNPA1, ENSG00000289154, COPZ1, ENSG00000258086, AC079313.2, PDE1B, ENSG00000290754,
RDH5, DGKA, SUOX, AC034102.8, SMARCC2, RNF41, APOF, ENSG00000274823, RBMS2, BAZ2A, PTGES3, HSD17B6, ENSG00000278400, NEMP1, NAB2, LRP1, LRP1-AS, MBD6, DDIT3, MARCHF9, TSFM, CTDSP2, LRIG3-DT, TAFA2, MON2-AS1,
MIRLET7IHG, PPM1H, RASSF3-AS1, AC078962.3, ENSG00000280320, LOC105369187, HMGA2, AC107308.1, RNA5SP362, HELB, NTAN1P3, DYRK2, AC022511.1, RAP1B, ENSG00000289173, MDM2, LYZ, CNOT2, PRANCR, TSPAN8, ZFC3H1, THAP2, TBC1D15, ZDHHC17, SYT1,
ENSG00000257191, AC027288.1, ACSS3, TMTC2, AC091214.1, RASSF9, DUSP6, AC010201.1, ATP2B1, ATP2B1-AS1, BTG1, ENSG00000245904, LOC105369908, ENSG00000257512, NUDT4, ENSG00000257252, CRADD, MIR7844, LINC02410, HAL, ENSG00000257878, ELK3, CFAP54, ENSG00000258846, NEDD1,
ENSG00000251844, APAF1, IKBIP, BLTP3B, GNPTAB, WASHC3, IGF1, HSP90B1, TTC41P, MIR3652, NUAK1, RNU7-94P, TCP11L2, CRY1, AC078929.1, ABTB3, TCHP, PPTC7, PPP1CC, SH2B3, OAS1, OAS2, DDX54, RITA1, TBX3,
MED13L, MAP1LC3B2, AC125603.3, FBXO21, WSB2, SIRT4, PLA2G1B, POP5, HNF1A, HNF1A-AS1, ENSG00000279001, P2RX7, KDM2B, ENSG00000256742, MORN3, BCL7A, LINC02985, MLXIP, ENSG00000252192, HCAR2, HCAR3, CCDC62, AC027290.1, ENSG00000280381, MPHOSPH9,
MTRFR, CDK2AP1, SBNO1-AS1, CCDC92, AC068790.6, LOC105370047, MIR5188, AACS, LINC00939, LINC02826, ENSG00000279650, STX2, RAN, ENSG00000279976, ENSG00000279581, ENSG00000279993, ENSG00000280217, ENSG00000279283, AC137590.2, EP400P1, ANKLE2, CHFR, ENSG00000236617, PSPC1, ZMYM5,
GJB2, IL17D, AL512652.1, EEF1AKMT1, ENSG00000233780, RPSAP54, LATS2, RNU6-59P, RPLP1P13, C1QTNF9, PARP4, ENSG00000291041, ENSG00000218198, USP12, ENSG00000275294, ENSG00000229609, ENSG00000247381, PAN3, ENSG00000261485, LINC00365, HMGB1, TEX26-AS2, FRY, ENSG00000237637, ENSG00000270008,
ENSG00000226968, STARD13-AS, AL139081.1, ENSG00000288767, RFC3, SPART-AS1, SPART, RFXAP, SMAD9, NHLRC3, ENSG00000215483, FOXO1, SUGT1P3, LOC105370174, TSC22D1, SNORA31B, ENSG00000229303, COG3, LCP1, AL359880.1, LINC00562, ITM2B, LPAR6, LINC00462, FNDC3A,
CAB39L, SETDB2, ENSG00000176124, DLEU2, ENSG00000275559, ENSG00000276089, AL137060.3, ENSG00000229906, UTP14C, NEK3, LINC00395, ENSG00000285764, ENSG00000290963, LINC00550, ENSG00000233460, KLF5, AL353660.1, AL139230.1, RPL7P44, FBXL3, MYCBP2-AS1, MYCBP2, LOC127898562, OBI1, LINC01038,
SPRY2, MIR17HG, ENSG00000292285, ENSG00000289878, CLDN10, AL353581.1, MBNL2, RAP2A, AL442067.3, ENSG00000280734, CLYBL, AL137139.2, GGACT, TMTC4, TPP2, TEX30, LIG4, ENSG00000236053, PRECSIT, AL442128.2, ENSG00000290808, AL356740.3, F7, PROZ, CDC16,
NBEAP5, OR4K2, ENSG00000238344, CCNB1IP1, RNA5SP382, OSGEP, APEX1, ENSG00000259130, RNASE8, SUPT16H, LOC107984643, TRAV2, ENSG00000256221, DAD1, ABHD4, AC243965.2, SLC7A7, LRP10, ENSG00000280129, ACIN1, C14orf119, RNF212B, AL135999.3, ENSG00000258887, GMPR2,
NEDD8, NEDD8-MDP1, KHNYN, CBLN3, SDR39U1, ENSG00000258744, G2E3, COCH-AS1, NUBPL, ENSG00000257155, AL352984.1, EAPP, SRP54, ENSG00000258704, RPL23AP70, SEPTIN7P1, PSMA6, AL121790.2, ENSG00000289903, LOC112268136, LOC100422334, ENSG00000270713, DORIP1, ENSG00000258633, KLHL28,
TOGARAM1, RN7SL3, RN7SL2, AL627171.1, ENSG00000282885, RNU6-189P, ENSG00000214900, RN7SKP193, VCPKMT, SAV1, ENSG00000289866, PYGL, ERO1A, PSMC6, AL139317.1, AL163953.1, AL365295.1, LINC02331, MIR5580, CNIH1, GMFB, DLGAP5, FBXO34, PELI2, AL138995.1,
ENSG00000258592, AL355834.1, CCDC198, ENSG00000180189, LINC00216, ARID4A, TIMM9, KIAA0586, DAAM1, GPR135, JKAMP, L3HYPDH, LRRC9, AL133299.1, SIX4, PRKCH-AS2, ENSG00000288928, SNAPC1, PPP2R5E, ZBTB25, ZBTB1, CHURC1-FNTB, CHURC1, LINC02324, ENSG00000214759,
ENSG00000259078, AL355076.2, MIR4708, ENSG00000289208, PALS1, MIR5694, ACTN1, ENSG00000280073, CCDC177, AL133445.3, ENSG00000259033, MED6, AC004817.3, RBM25, ENSG00000258813, PSEN1, PAPLN, AC005280.1, PTGR2, ENSG00000258653, ENTPD5, ALDH6A1, LIN52, NEK9, AL049780.2,
AF111167.1, ENSG00000289340, ENSG00000259687, BATF, IFT43, ENSG00000243225, IRF2BPL, AC007686.3, SPTLC2, SNW1, SLIRP-OT1, STON2, AL049775.2, AL049775.3, HISLA, ENSG00000283627, ENSG00000258990, ENSG00000258752, FOXN3, FOXN3-AS1, TDP1, TTC7B-AS1, RPS6KA5, ENSG00000258595, IFI27L2,
SERPINA6, SERPINA1, SERPINA11, SERPINA5, SERPINA3, ENSG00000258805, ATG2B, ENSG00000259059, RPL3P4, ENSG00000234648, YY1, RN7SKP92, LINC00523, MEG3, MIR654, MIR300, MIR376B, MIR376A2, MIR376A1, LOC100128373, LOC124903387, DIO3OS, PPP2R5C, HSP90AA1, WDR20,
MOK, ANKRD9, TRAF3, ENSG00000259515, EXOC3L4, MARK3, TRMT61A, ENSG00000260285, BAG5, COA8, ENSG00000256500, ADSS1, ZBTB42, CDCA4, PACS2, BRF1, TEDC1, IGHV4-55, IGHV3-57, IGHV4-80, ENSG00000276141, ENSG00000290399, ELMO2P1, SNRPN, UBE3A,
LOC124903448, ENSG00000256951, ENSG00000291058, TJP1, AC022613.2, KLF13, OTUD7A, FMN1, KATNBL1, SLC12A6, ZNF770, CSNK1A1P1, MEIS2, ENSG00000175779, AC113146.1, LOC105370777, BUB1B, ENSG00000137843, CCDC32, RAD51, RAD51-AS1, RMDN3, PPP1R14D, ENSG00000251161, EXD1,
CHP1, OIP5-AS1, RTF1, TYRO3, ENSG00000259838, EHD4-AS1, TMEM87A, GANC, ZNF106, SNAP23, CCNDBP1, AC068724.1, LOC124903478, ENSG00000262560, SORD2P, SHF, SLC28A2-AS1, AC051619.11, ENSG00000259354, SLC30A4, ENSG00000179362, SQOR, SLC27A2, RN7SL494P, AHCYP7,
RNA5SP395, MIR4713HG, AC020891.1, RNU6-90P, ENSG00000259709, ATOSA, ENSG00000287500, LOC107983981, WDR72, ENSG00000280362, PYGO1, ENSG00000285805, NEDD4, MNS1, TCF12-DT, CGNL1, LIPC, AC084781.1, ADAM10, ENSG00000286897, AC090515.5, RNF111, ENSG00000288745, ENSG00000259750, GCNT3,
AC107241.1, RORA, AC009560.1, MIR190A, DAPK2-AS1, CIAO2A, AC091231.1, PIF1, SLC51B, PARP16, SNORA24B, AC011939.2, MAP2K1, SNORD16, SNORD18A, ZWILCH, RPL4, LINC01169, SMAD6, SMAD3, SMAD3-AS1, RNU6-1, PIAS1, ENSG00000245750, MIR629,
TLE3, RNU6-745P, AC009269.5, THSD4, CT62, SENP8, ENSG00000243568, PKM, ARIH1, ENSG00000261423, NEO1, CD276, UBL7, UBL7-DT, RPP25, MAN2C1, ENSG00000260274, SIN3A, CIMAP1C, LOC101929408, UBE2Q2, AC090181.2, HMG20A, PEAK1, LOC105370906,
LINGO1-AS1, ENSG00000214646, ENSG00000290666, TBC1D2B, SH2D7, IDH3A, ENSG00000259474, HYKK, RPL18P11, RPL21P116, ENSG00000279235, ENSG00000288592, LOC100420205, MIR549A, EFL1, SAXO2, UBE2Q2P2, RPS17, ENSG00000278013, ENSG00000284803, HOMER2, ZSCAN2, AC012291.2, AKAP13, MIR7706,
ISG20, MFGE8, RNU7-195P, LOC124903574, RN7SL346P, ENSG00000270322, AC091167.5, HDDC3, ENSG00000258665, AC123784.1, FAM174B, ENSG00000272298, ENSG00000289200, CHD2, MIR3175, ENSG00000289017, ENSG00000259702, AC012409.1, NR2F2, NR2F2-AS1, AC087477.5, LINC02251, FAM169BP, IGF1R, LUNAR1,
SPATA41, ENSG00000259205, LOC102723335, ENSG00000259579, ENSG00000289271, LOC124903567, DDX11L10, ENSG00000230428, ENSG00000261691, PIGQ, ENSG00000282907, FBXL16, HAGHL, SSTR5, SSTR5-AS1, ENSG00000259910, UBE2I, AC120498.9, PERCC1, TELO2, CRAMP1, IFT140, ENSG00000278987, NUBP2, SPSB3
